Organism: Danio rerio
Source: Gene Ontology annotations
Aspect: biological process
Evidence codes: IBA biological aspect of ancestor; IEA electronic annotation; ISS sequence or structural similarity

Genes annotated directly (5):
- mei4 (meiosis-specific, MEI4 homolog (S. cerevisiae)): involved in, ISS; IBA
- prdm9 (PR domain containing 9): involved in, ISS
- spata22 (spermatogenesis associated 22): involved in, IEA
- tex15 (testis expressed 15, meiosis and synapsis associated): involved in, IEA
- terb2 (telomere repeat binding bouquet formation protein 2): involved in, ISS; IBA

Further genes annotated to more specific terms (8):
- bag6l (BCL2 associated athanogene 6, like)
- gb:ex154042 (expressed sequence EX154042)
- hormad1 (HORMA domain containing 1)
- mlh1 (mutL homolog 1, colon cancer, nonpolyposis type 2 (E. coli))
- msh5 (mutS homolog 5)
- si:ch211-199g17.9 (si:ch211-199g17.9)
- sycp1 (synaptonemal complex protein 1)
- trip13 (thyroid hormone receptor interactor 13)

GO term: homologous chromosome pairing at meiosis
The meiotic cell cycle process where side by side pairing and physical juxtaposition of homologous chromosomes is created during meiotic prophase. Homologous chromosome pairing begins when the chromosome arms begin to pair from the clustered telomeres and ends when synaptonemal complex or linear element assembly is complete.
Identifier: GO:0007129
Parent terms: is a chromosome organization involved in meiotic cell cycle; part of homologous chromosome segregation
Child terms with annotated genes: synaptonemal complex assembly (6); chiasma assembly (3)
